Hydrolagus colliei: curated Gene Ontology annotations
Source: UniProt-GOA
Evidence codes: TAS traceable author statement

DNA binding (molecular function, GO:0003677)
- P83267 (Sperm protamine R3 isoform 2): enables, TAS PMID:8875866
- P83266 (Sperm protamine R3 isoform 1): enables, TAS PMID:8875866

mitotic chromosome condensation (biological process, GO:0007076)
- P83267: involved in, TAS PMID:8875866
- P83266: involved in, TAS PMID:8875866

nucleosome assembly (biological process, GO:0006334)
- P83267: involved in, TAS PMID:8875866
- P83266: involved in, TAS PMID:8875866

spermatogenesis (biological process, GO:0007283)
- P83267: involved in, TAS PMID:8875866
- P83266: involved in, TAS PMID:8875866

nucleosome (cellular component, GO:0000786)
- P83267: part of, TAS PMID:8875866
- P83266: part of, TAS PMID:8875866

nucleus (cellular component, GO:0005634)
- P83267: located in, TAS PMID:8875866
- P83266: located in, TAS PMID:8875866
